RAJI
Homo sapiens, Enrichr library ARCHS4 Cell-lines

Set type: genes most highly and specifically expressed in a cell line or tissue across uniformly processed public RNA-seq samples
Resource: http://amp.pharm.mssm.edu/archs4

Genes (2395):
MCCC1, PRDM10, NLRP13, FGF23, PDGFD, NF2, H2AC13, DNAJA2, RBBP4P1, KIF3A, YBX1P6, RPL21P122, KRT8P25, SBF1P1, RAB39A, HMGB1P18, PPIAP9, TAF4B, ADAMDEC1, ANGPTL5, CD300LG, TIFA, KNOP1P1, RPL7AP65, RPL23AP2,
H1-4, ANKRD30B, PCDHB1, ITGAL, PTCHD3, RIMS2, PLEKHA5, MPHOSPH10, EI24P3, DDX25, ADGRF2P, CRHR1, PTMAP1, RPL7P20, NOC2LP2, HLA-DQA1, EIF4HP1, FAM216A, COL4A4, HMGB1P13, RNF20, HNRNPDLP2, CCNB1IP1P1, IKZF2, RPL26P19,
DCAF4L1, FRG1HP, NPM1P6, CFDP1, RBMXP1, BLTP3A, PPEF2, GPSM3, NDUFB4P5, MTRF1, ZNF736, GCSHP2, PDCD11, PARVG, PFN1P9, SNX29P1, CABS1, HOXB13, HNRNPKP2, STH, H4C11, KRT85, ZNF835, GPR101, MEIOC,
FAM30B, TRIM9, KRT8P46, PCNAP3, OR1N2, IGLV4-60, CD86, EYS, BASP1P1, NUCLEOLINP1, OR13D1, HMGB3P9, PSPC1P1, EEF1A1P5, ITPRIPL1, SLC15A2, R3HDM2P1, SCN2B, MYO1G, RPS3AP41, ST13P3, PCDH11Y, BCL11A, AK6P1, ADORA2A,
LACC1, PRELID3BP6, CLIC4P1, HSD17B7P2, SEPTIN7P6, PSMC1P9, DDX18P5, PRR32, OR10D4P, CDC5L, EHMT1, OR11I1P, HNRNPA1P47, LRRC37A5P, PTMAP5, RPSAP26, RABGAP1L, ZNF324B, CACNA1F, ARGFXP1, EEF1A1P9, FAM197Y8, PUM3, FAM86LP, UBAP2,
MCTP1, HELLS, NFU1P1, LILRB2, WSCD2, HLA-F, CYP51A1P3, YWHAEP5, ZMAT2, HSP90AB4P, GP5, RPS3AP5, SPIB, CD70, CEP43, PLCL2, BTBD10, RAC1P5, RPL7P15, RPF2, OAS2, POF1B, NPM1P11, SETP21, KCNJ1,
RAET1K, MAFF, ZNF280C, HSD17B6, POLR3DP1, HMGB4, BMP7, CICP17, GNL2P1, HNRNPA1L3, RANP6, AICDA, RINL, PPATP1, PIK3AP1, HLA-V, NSMCE3, H2BC15, PKNOX2, FOXF2, IPO7P1, MAPK9, CCL22, TPD52L3, P2RY14,
NPM1P29, SULT1A1, ARHGAP30, MSANTD4, RAC1P2, HNRNPA1P17, INPP5D, NPM1P4, H2BC4, FNTAP2, RALGAPA1P1, FSD2, WDFY4, NCR3LG1, NPM1P14, ZNF322P1, H1-5, RBL1, BTNL2, GK5, ROCK1P1, HSPA8P18, OSBPL11, WDR76, CWC22,
ZNF521, GRIPAP1, RPS4XP2, SHROOM4, SLAMF7, WIPF1, IDSP1, KCNK12, NRG4, GPR135, AIM2, CENPS-CORT, ACTL10, LDHAL6CP, WDHD1, NOP14, LAS1L, VHL, APOL3, YTHDC1, KNCN, SIT1, GAPDHP54, SCRG1, FAM81A,
COX6B1P4, ST13P19, MTCO1P53, IL16, RPL5P17, OR56B1, H2AC11, POM121L4P, DUX4L28, ORAI2, RPL5P22, PNN, RASGRP2, RPL5P26, TCF21, MEFV, GGTLC2, RPL19P20, RPL22P11, BEND4, TMCO5B, FABP5, OLA1P2, EIF2S2P4, CNN3P1,
PABPC1P2, MRPS31, ASPN, RPL36AP26, HERC2P3, TRIM55, ABHD1, SLC4A1, CRACD, RPL5P15, TRANK1, CSF2RA, E2F2, PLEK, ANP32CP, SLC22A6, PTP4A1P3, RPL36AP21, NAP1L1P3, CPNE6, MTCO1P8, OR2A14, ZNF890P, PDCL3P4, DDX3Y,
KCNA5, PPP4R3C, RPS15AP6, MTUS2, CSTF3, PARP1P1, THSD7B, ZSWIM1, NAV3, WDR74, MAK16, PTK2B, ZNG1F, RPL13AP3, RRP8, SAP30, ADAM23, SNRPEP2, ZNF608, SSTR2, RPL13AP17, TOMM20P3, GSX2, RPS5P2, SERBP1P6,
CYP1A2, CHAF1A, CCT8P1, SET, CCNQP1, NPM1P18, RPS3AP44, GAPDHP60, CLPX, CCDC43, HMGB1P4, SERBP1P5, ABI3, SP140, MSR1, IGLC1, CERKL, ST18, OMD, ANAPC15, H2AC16, GCSAM, PTPRC, SVOP, ZNF33A,
KRT81, HNRNPA1P71, NPM1P9, HVCN1, UBE3D, AKNA, TDO2, TUBB8P8, ENSAP1, TIMM21, POLK, THAP12P7, IPO8P1, PTCHD1, KCTD9P2, RPL23AP71, SCLT1, RASGRP3, RPL5P5, H2AC15, ERICH1, ROCK1, HSH2D, SPIC, MC4R,
SPI1, STAG2, ZBTB8OSP2, RPS3AP49, P2RY13, BCL6, ADAM22, ACKR4, LRRC34, HLA-DPB1, NUP210L, PIK3CD, RPL5P29, FDPSP1, BOLA2P1, RGS16, SART1, HNRNPA3P13, HMGB1P39, GPM6A, PSIP1, RPL29P33, TNF, SLC36A3, CALM1P1,
PHF14, GRID1, HNRNPA3P6, EIF4A1P5, CCR12P, IFI16, NABP1, SNRNP27, HNRNPCP1, PBDC1, RTEL1P1, SERPINB9, HSPA8P8, SUMO2P7, PEBP1P2, USP17L18, LIN28AP1, SNX22, CCDC82, H2BC19P, KIAA1549L, RPL7P14, PRPF31, GCM1, DBP,
RPS6P22, EEF1A1P12, P2RY10, RNF7, RPS2P28, UPF3AP2, HNRNPA1P46, BTBD9, XKR6, MFNG, RPL17P33, USP9Y, RPL21P129, PSPN, KRT76, SMARCAD1, THOC1, DAAM1, HSBP1P2, UBE2J1, FOXK1, CD72, C1DP5, RSPH6A, RPL21P8,
TRAT1, TLR12P, HMGB1P5, OR7E16P, INTS6P1, PRR27, YBX1P5, SNAPC5P1, E2F6P1, MTND2P21, INTS2, EID3, RAB39B, ANKRD36, RPL15P21, LRRTM4, RPL21P106, SLC25A47P1, RPL23AP88, DEPTOR, NKX1-1, LCMT2, RPS27AP3, BHLHE22, TLDC2,
IGHV3-41, ERCC6L, MCTS2, ERVFRD-1, CYTIP, GOLGA3, LARP7, ELOA3DP, MTND6P22, ZNF665, IL4R, INHBC, RPL31P60, IGHV1-24, SLC7A5P2, PPM1N, HNRNPA3P1, ST13P4, ALG1L9P, ACTBP2, BPTF, OSBPL10, KRT18P31, SLC36A2, RPL34P34,
PINX1, ZFP91-CNTF, CD300E, LY75-CD302, SCLY, RPSAP11, LDHAP4, EEF1B2P2, SRSF11, TPSB2, ZNF141, ARL11, GMFB, TMEM260, PDE6B, FAM204A, H2BC13, MRPL49P2, OR52B6, LSM6, ZBTB8B, H2BC11, HSPD1P8, DENND4A, CCDC141,
HERC2P10, TRMT6, OR11H12, HELQ, TLR10, FGD2, CRLS1, H4C13, NOL8, ADORA2BP1, H4C3, SHOX, TUBBP1, GOT2P3, ELMO1, RNGTT, WDR87, GPAT2, RBMXP2, RPL5P33, MTND5P12, HIF3A, TOP1, USP9YP4, RBM22P4,
SUB1P2, TMEM156, NEDD8-MDP1, PDCL3P5, UBE2D3P3, PA2G4P1, TAS2R64P, EXOC7P1, PPIAP32, KLHL32, NFKBIE, KRT8P11, SEPTIN7P1, KLHL5, CAVIN4, SNX5P1, SLC1A1, YLPM1, PTMAP4, KAT6B, CHCHD2P3, HNRNPA1P14, EIF2S2P2, PCDHGA5, CENPC,
NUFIP1P1, CR2, FAM74A4, SGO2, FDPSP2, HNRNPA3P2, POLE3, DAPP1, USP17L17, RPS3AP4, CXCR6, NPM1P8, RPL10P3, HNRNPA1P51, HLA-DMB, MFAP1, TPM3P4, NPM1P38, GCNT2P1, PALD1, MTND6P4, RPS23P8, C1QL3, PCDHGB2, PHF11,
OTUD7A, SLC60A2P1, CYP2AB1P, KCNJ15, SLC4A7, HASPIN, TAF13, FERMT3, FCRL3, PTGDR2, HNRNPA1P52, PSMB3P2, GPR65, EEF1A1P10, RPL7P11, ZRSR2, TAS2R43, SLC25A6P2, PRRG3, YWHABP2, GSPT2, FTH1P5, CD180, TMC8, KCNMA1,
RNF144B, NMUR2, CIR1P1, MAP7D3, CCDC144CP, MRPS5, NIN, ST13P20, CDK11A, EZR, IL6STP1, IGLL5, SHMT1P1, AVPR2, TLR1, RBM6, ANP32A, NEUROD2, TFAP4, VPS13C, SLC12A5, SEPTIN10P1, HMGB1P37, LRRC10, HMGB1P45,
RPL4P3, CYP4F24P, PLCZ1, CIITA, CCDC27, SMARCA4, KLHL34, CWC27, COX17, ELL3, ANKRD7, EEF1DP1, EIF1P3, HSP90AA2P, EIF4BP4, MGAT4D, PPIAL4G, YBX1P1, BRD7P2, RPA2P2, NPM1P42, ESCO2, FAM161A, POLR1F, CASP8AP2,
ZNF652P1, FLI1, SH2D6, HMGB1P20, ATG4C, TAGAP, FRY, RPL31P61, RNF8, SINHCAFP1, HLA-DOA, RPSAP6, TRARG1, FIGNL1, ATAD5, EEF1A1P33, ERCC6, PRKCB, EIF4A1P7, A4GALT, RPL34P6, CSNK2A3, RPS7P4, CD80, POU2AF1,
RPL23AP75, CENPCP1, CEP135, RPL7P37, DOCK2, MTHFD1L, GSTA8P, SLFN11, ENTR1P2, MTCO1P12, HLA-DRB8, FEN1P1, RTF1, FAM204BP, RPS18P6, MOBP, SRP72P1, NCF1C, TASOR2, RPL21P18, ANKLE1, GVINP1, KRTAP5-5, RPL5P11, TMSB15B,
HMSD, BTBD6P1, ING2, SLC5A10, EEF1DP3, HRK, ZC3H13, ZNF556, ZNF730, CCDC13, PER2, RPGRIP1, LPXN, OR52B1P, ANKRD30BL, RGS21, SDAD1P2, RBBP4P3, AHI1, NAPSB, WNT7A, EIF4EP3, ADIPOR1P2, PKD2L2, DBF4P1,
YBX3P1, CIBAR1P2, THRAP3P1, ZNF407, BNIP3P37, RPL12P33, RPS4Y1, HMGB1P26, NCF1B, MCCD1P1, NEK6, REXO1L1P, EXOC5P1, THAP12P3, SIGLEC8, LILRA2, IL7R, CHRNB4, RPL13AP20, ORC2, IGKV1OR2-1, EEF1A1P13, METTL15P1, MREG, NCR2,
CAB39L, P2RX5-TAX1BP3, POGLUT2P1, WDR17, TTC39DP, OR2S2, SAMD12, ACADM, CEP57L1P1, HMGN1P14, ZNF232, ANKRD36B, EIF3LP1, DNAJA1P3, TMEM213, OLIG2, ATP5MGP3, RASAL1, NPM1P35, NPM1P27, CHCHD3P2, GAPDHP63, SLAIN1, FNDC9, OR7E83P,
MFSD6, SETP3, GFOD1, ALOX5AP, HSPA8P9, RPL7P23, SARNP, GABRA1, RPS17P5, EML5, BCL2A1, CFAP77, SHMT1, COL24A1, SCAND3P1, CD5L, EEF1A1P6, PCDHGA7, GPR132, H3C14, ACTG1P12, IKBKE, AIPL1, LTV1, PPM1G,
SPATA2P1, EEF1A1P7, SERPINA9, RBM34, RASGEF1B, PLEKHG1, STK33, IGHG1, GRHPR, KCNK4, GOLGA6L11P, MSNP1, GAPDHP21, CD19, RPE65, RPL7AP73, IL5RA, IL10, UQCRFS1P1, RFTN1, ONECUT3, EIF1AXP1, SPATA31E1, RPL7AP34, RBM22P2,
IGHM, ST14, STRBP, HLA-DQB1, CLDN16, MTCO1P54, RASSF6, MTHFD1P1, HNRNPABP1, CDH8, CEP152, ANKRD44, SLC60A2, CEP83, NRXN2, ZNF681, TIMM9P2, SLC16A6, BLK, BTF3P13, ANGPT2, RPL23AP52, P2RX5, MDS2, RAD21,
FGF8, GOLGA6L2, TCF20, MAP9, SETD2, ANKRD36BP1, KIR3DX1, ITPKB, FGR, MIS18BP1, HMGB1P8, GPR32, OR10A2, CCDC174, IGHV5-78, PHOX2A, DUSP2, EIF4BP7, PAX5, MYL10, H4C1, DTX1, PCNT, MYBL1, S1PR4,
SPPL2C, FTH1P10, TMEM107, OLA1P1, CEP128, CEND1, RPL12P11, PABPC3, BTF3P11, MGAT4C, ADAMTS7P4, IKZF1, KCNN3, GABRA2, GRM1, ATP8A1, SLAMF1, H2BC14, H2AC20, UNC13C, OLAH, CSF2RB, NDUFB5P2, BDH2P1, SKOR2,
HLA-DRA, DDX10, NOP56P3, SRD5A3P1, KRT18P47, ITGBL1, CCDC51, SLC32A1, ZP4, JCHAIN, VCAM1, EBF1, SNTG1, DLGAP2, H2BC5, API5P1, ATP5F1AP3, PTPN2P1, SNX29P2, LILRB5, RPL21P7, KRTAP9-6, ACTL7B, RPL21P11, RPS4XP8,
RCC2P4, RPL23AP3, CXCL10, TPST2P1, MYOG, DPP3P1, ATP2B1, YBX1P9, NPM1P48, VPREB3, PSG2, RPL23AP46, CNTRL, APOBEC3G, SLC25A27, KAT14, ASCC2, SCUBE2, CXCR4, DPRXP3, OR4F13P, BTBD18, HSP90AA5P, RBM25, RPL5P1,
CPNE5, INCENP, NPM1P25, HMGB1P21, RPS10P5, EXOSC3P1, BCL7A, NOP56, PLD4, PA2G4P4, CD34, RPL3P7, GAPDHP1, GPX1P1, HTR1DP1, TLK1P1, HLA-DRB5, HNRNPA1P50, SLFNL1, IGKC, HAUS1P2, BNIP3P22, CCDC18, GTPBP4, CRB1,
HNRNPA3P5, PTPRCAP, CARD11, DPP6, DNM1P47, KRTAP10-4, CKBP1, AURKAP1, PLCG2, FAM90A26, OR2A13P, RPH3A, TNFRSF13B, PRAMEF17, KRT8P38, GAPDHP25, DMC1, ARF4P1, ZNF726, ACAP1, LIPE, NPAP1P2, LYAR, CALM2P1, FAM90A24,
ZNF804A, XRCC6P2, RRP7BP, ACSBG2, NLRP4, HLA-DQA2, LHFPL6, IGHD, MTHFD2P7, THAP12P6, RPL3P9, FRG1, LRRD1, TERT, DNAJC19P9, SLAMF6, PWWP2AP1, ADCY4, SMG1P4, TREML2, PPM1A, RAB33A, CLEC7A, CENPUP2, DUX4L16,
BDP1, RPL23AP70, ARID4B, ZNF805, MRPL35P4, ATP2A3, IPO7P2, LAPTM5, TMBIM7P, SMG1P7, SLITRK2, HSPA8P7, OR10H1, EEF1GP2, SAFB2, GBP3, CDV3P1, KRT8P4, TCF23, RPL23AP39, MZB1, SYNE1, TERF1P4, PSMC1P11, ZNF20,
FMO6P, OTOA, DYNC1I2P1, GNG7, RBPJL, CCR4, HMGB1P24, MYT1, UPF2, RPS7P7, SETP4, CHRNA6, H2AC17, ATP5MC1P7, BZW1P1, GUF1, RRN3P2, TNR, TCEA1P2, FRG1KP, BTF3P7, PGBD4, MED12L, DRC10, ZFAND4,
CCDC167, ANKRD36BP2, NOC3L, IL21R, RPL12P27, PPM1E, GIGYF2, NIBAN1, RPL7AP58, POLRMTP1, HNRNPCP2, N4BP2, DNM1P46, ELOCP33, RPL12P4, KRT18P15, CCT6P4, PPM1L, CBX3P6, TTF2, HMGN1P38, USP12, NDUFB10P2, OR11H4, H2AC4,
RPL9P28, H2AC14, CNN2P10, HS6ST1P1, HSP90AB7P, CBX3P1, CYCSP20, STK4, RPS10-NUDT3, HMGB1P48, BNC2, SPAG7, ARHGAP25, FDPSP3, ZNF594, IL10RA, RPL12P10, HNRNPA1P64, ADAMTSL3, ABCF1, TPH1, KCNMB4, HMGA1P3, MRE11P1, RPS8P3,
RPSAP3, KNOP1, ACBD7, RPL5P4, CCDC69, CLHC1, RYR3, HCG22, GDF6, APOBEC3A, FAM167A, LYRM7, ST13P15, KCNV2, CXCR5, YWHAZP5, ZFP69, OTUD6B, LRRC18, SLTM, OR13D3P, NPM1P19, KNOP1P4, NOL12, RASSF2,
CD22, HNRNPH1P3, EIF4E2P2, FCGR2B, PCDH9, COL4A3, KCNJ5, ME2P1, RPL5P8, RPL5P25, MTCO1P40, ZHX2, GPATCH4, MS4A10, GRAMD1B, ATXN3, SETP22, INSYN2B, H4C5, SLC7A5P1, DDX11L16, KLRF2, SRRM4, CFAP47, FNBP1,
RUNX1T1, GNL3, TMEM132D, ANKRD26, OR2L9P, PPP1R26P4, KCNQ5, TRIM72, MTCYBP3, RPL21P28, PRKAG3, SRRM1, AHCYP7, NYX, RPL13P6, YBX1P2, DNAJB1P1, STIP1P3, ATP1A3, DCAF1, GTSF1L, ECEL1P2, FCGBP, H2AC21, RFPL4AP1,
PARP4P1, TIPIN, SAMD15, PXK, BACH2, NPFFR1, CD47, MED26, EEF1A1P32, SETP8, SUPT16H, TPM3P8, SUSD3, H3C13, TNFRSF17, NUDT19P3, UTP3, CKS1BP7, FMO1, CXCL9, HLA-DMA, PSMB11, MTND4LP7, PTMAP8, RPL7L1P9,
PAICSP4, TLR9, MAP2K6, PKP1, MC2R, ZNF101, RRS1, NPM1P23, DNAJA1P2, CENPT, PNMA8B, RGS1, MTND1P10, SETP2, H2BP1, PNPT1P1, CBLL2, CPLX3, XRCC6P4, SLC24A1, CD37, PRB4, HSPD1P1, PDCL2, PARGP1,
APLF, RPS2P35, ADAM28, RPS4XP13, SMC1A, GABRA5, SCUBE1, CNN2P3, LTA, EEF1A1P3, PABPC1P8, EVI2A, GDPGP1, ABCA13, IQCJ, MRPS21P1, FTH1P8, EIF4BP3, EXOC5, OR7E126P, ADGRF1, H2BC9, FAM107B, CCDC181, HMGB1P12,
EIF4A1P10, TMEM229A, SMARCC1, GTF2IRD2, SNRPEP5, LCK, PM20D2, MTHFD2P6, RPL22L1, FRG1JP, RPF2P1, HNRNPA1P70, H1-3, FKBP4P7, FCRLA, HDAC1P1, BNIP3P17, SETDB2, PTMAP2, VIRMA, CD83, RPL7P58, UTY, PAG1, STAG3L2,
SLC18A3, NDUFA5P11, DENND1C, EFCAB12, EIF4EP1, SMYD4, BNIP3P20, AGBL4, RPL23AP65, BFSP2, RPL5P18, FCAMR, SFI1, ZNF460, TRIP11, TMEM131L, FTH1P1, YBX1P8, RBM45, LGMNP1, TBX5, SERBP1P1, IGSF9, ENAM, DSCC1,
SETP14, RPL23AP73, ATF4P3, OR6L2P, OR4F15, SMCHD1, H2BP2, CD79B, PLA2G7, RPS3AP39, MGAT3, RPSAP36, PIP5K1P1, BIK, FTH1P16, MBD2, PSMC1P7, DNAJC21, GAPDHP64, CLK2P1, TAS2R30, RPL23AP12, LY75, HNRNPA3P15, PTAFR,
RPL7P44, DCK, TNRC18P3, HNRNPKP4, AFF3, H3C1, COQ10BP2, ETS1, UPF3A, HTR1E, RPL12P13, CNR2, INMT, OMG, OR55B1P, PRDM2, GBP1, OR13A1, SETP11, RHOH, SEPTIN7P7, OR4A14P, TRIM43CP, RPL21P9, RPL14P1,
ZSCAN10, H3C15, SLC28A2, ULK4, SYNE2, SACK1A, ZNF638, H4C4, NAP1L2, MUC6, PMCH, SLC2A5, FDXACB1, FAM170B, H3C11, BLNK, RPL21P111, STUM, USP25, PGAM1P7, H2BC7, RPL17P44, RPL4P5, ACTA1, RPL12P38,
CCDC88C, HNRNPA3P3, SLC10A2, NOL10, BTBD10P2, FAM90A11, KCNK10, HOOK3, OFD1P17, NPBWR2, HMGB3P31, FABP5P3, CHD7, PNOC, ATP5MC1P3, NPM1P51, GOT2P2, GALNT17, KCNJ3, TNRC18P2, KRT18P18, SLX4, POU5F1P6, CTC1, BORCS7-ASMT,
RRP1, GAPDHP42, HNRNPA1P62, H3C10, HLA-DPA2, CHMP4A, SNX20, TMED8, MCUB, BRCA2, CHAMP1, MYB, RUNX3, TPH2, RHOXF2B, SPARCL1, GSX1, CEP170P1, DNAJB5P1, RPL23AP15, RPL21P123, GPR183, RPS27P29, SOD1P1, HMGB1P14,
SMARCE1P1, ANGPTL1, NUS1P1, SLC25A32, TAC4, CLECL1, RPSAP61, SCN10A, FAM78A, SLC4A1APP1, EML6, NPM1P24, DBIP2, MROH9, ZNF414, DOCK8, ZNF543, RPL23AP32, BTF3P2, SOBP, FTMT, KRT8P44, MRPL2P1, CD74, MTCO1P14,
EEF1A1P27, DAXX, SKA2P1, TESPA1, GPR32P1, UPF3AP3, LSAMP, EIF4EP5, AATF, BICDL1, RPL21P40, BIRC3, SLC6A20, SOX1, BTK, FAM221B, VAV1, TOX, HNRNPA1P69, CD48, H2AC25, TDRD6, SLC6A5, STS, ZNF831,
YBX1P10, ZNF267, ATG16L2, TBC1D3, SH2D3C, TTYH1, TRAF1, DDX27, OR7E37P, HDAC2, BMS1, LILRB4, RPL23AP60, CD209, HSPA8P1, GAPDHP29, NPM1P10, EIF3CL, H2BC18, SEPTIN7P3, TAF1, NPM1P21, FCHO1, H2BC26, MAP3K8,
SWAP70, EIF3FP1, ZC3H11B, NLN, GTF2H2C, ARHGAP15, RND1, NUTM2G, TBR1, CMAHP, ANP32E, THAP12P8, HNRNPA1P19, LPAR4, RPL13AP23, RIMS3, RPL7AP8, CHMP4BP1, NPM1P39, SLC12A8, RPS10P2, WBP11P1, YTHDF1P1, EGR3, METAP2,
CDH7, ELF1, ACSL5, RPL7AP26, WASHC2C, HSP90AB2P, NPM1P33, KRT18P3, NPM1P37, ST13P12, NAP1L1P1, OR7E15P, RANBP9, NTN3, EVI2B, LILRB1, RPL23AP72, TXLNB, TFEC, EEF1A1P4, FSD1L, HMGB1P44, POTEJ, FABP5P2, HMGA1P6,
H4C6, BOLA3P3, KMT5AP1, RPSAP48, LDHAP3, NSRP1P1, LY86, UTP20, RPS2P55, PMS2P7, BAZ1A, MTCO1P4, H2BC27P, HLA-DOB, HSP90AA4P, H2AC8, HOXB1, PTP4A1P2, RILPL2, ESR2, MTNR1B, DOK3, MIER1, HNRNPA1P9, PHKG1P2,
SAMD3, CD69, ANP32BP1, ZC3H12D, STK17B, ADH5P4, H4C9, MCIDAS, RPL12P28, CYFIP2, HNRNPA1P34, CNTD1, NUCLEOLINP2, RPL7P26, PDHA2, CRACR2A, AFG3L2P1, ITGB7, MAPRE1P1, OLA1P3, ANKRD36C, HSPA9P1, SERBP1P3, HLA-DRB4, KLF13,
ISCA1P2, POLR1G, PET117, IFNLR1, RPL23AP35, HNRNPA1P60, OR2X1P, WAS, RPS2P41, IL4I1, NPM1P22, SLX9P3, SPINK2, ZNF826P, HINT3, EIF4A2P3, ARHGAP19-SLIT1, COL28A1, ST13P6, ATAD3C, FCGR2A, TTC9, MFSD1P1, TEC, LDHBP2,
OR7E55P, NAP1L1, NPM1P28, EIF4E2, ERCC5, RSL24D1P4, CHRM2, RPL7P10, PIEZO1P2, UBE2SP2, OGN, CWF19L2, CD24P4, NLRP11, XKR4, CFAP70, HNRNPH1P1, HTATSF1, CEP162, PPP1R16B, TBC1D10C, MMS22L, MTCO3P12, NEFL, FOXI2,
ALOX5, NPM1P31, OTOL1, IGHGP, NMU, SLC24A4, BMP2K, PRR23B, GPALPP1, LST1, RSL24D1P9, SMG1P1, OR5B21, RPL3P1, NLRP2B, CCDC62, RPS18P12, CDC27P1, PDCL3P1, BCAT1, HNRNPA3P10, LRCH1, CARMIL2, NLRP7, FAM76A,
SUZ12P1, LTB, MME, DEPDC5, TRMT10A, INTS4P2, HSP90B3P, MRPS31P2, VN1R9P, SDAD1, LIMD2, GSG1L, RPL7P46, MRE11, SUMO2P1, ANP32D, TFEB, ANKRD33B, KIF21B, POU2F2, BTBD7P1, RLIMP1, NACA2, KRT8P5, CELF4,
EEF1A1P22, CSHL1, S1PR2, TNPO1P3, SMARCA5, ZNF724, KSR2, SYK, TNPO1P2, RPL5P27, TBC1D1, GPR171, PGAM1P10, MTCO3P18, CPA6, RANGAP1, EIF4A1P4, PHOX2B, CDK14, GPR52, RP9, HNRNPDP1, GAPDHP71, PDE10A, PDYN,
PSMB9, ZNF101P1, WDR43, PABPC1P1, PTPN22, VNN2, RPL31P63, EDN3, TCL1A, EVC2, CCDC7, KDM5D, SETP6, RBM19, CCL3L3, TCEA1P3, OR11M1P, C1QBP, SLBP, PIK3CG, TRIM37, H4C16, JADE2, NUCKS1, NCALD,
CSRNP3, BNIP3P16, RPL23AP78, SEPTIN1, YRDCP2, HSP90AB6P, MORF4L1P1, RPL5P34, TMEM38A, MUC2, RAD51AP1P1, RPL35AP3, PTGDR, RPSAP54, CLEC2D, ZCCHC17, APOBEC3D, THUMPD3P1, PPIG, CRIP3, RSL24D1P11, FAM197Y7, GCNT2, HNRNPA1P35, HNRNPA1P54,
BIN2P1, CSKMT, POLR3G, ITGB1BP2, OR2A2, ZNF132, CD40, RPL5P7, ZNF80, RPL17P50, LRRFIP2, PABPC1P4, BSNDP3, NPM1P12, PLCXD3, LRRFIP1, PTGES3P3, UTP14A, GAPDHP61, RAD23BP2, HSP90AB3P, GNGT2, PLEKHA2, CMSS1, BATF,
AMZ1, TTBK1, TAF1D, EAF2, TSLIG1, HNRNPA1P20, SRRM1P3, H2BC8, AFF2, GPR158, EMX2, FNBP1P1, BTF3P9, TRBV12-5, SUPT16HP1, PKMP5, HSPA8P11, VDAC1P8, GXYLT1P2, KCNJ6, IGHV3-33, SETSIP, IGHV3-29, HNRNPA1P61, CD79A,
RPL26P34, AKAP13, KBTBD8, SHC1P2, KCNA6, FSTL5, TAF1L, ICA1L, OR10A4, RGS13, CDK10, ILDR2, MEF2C, SUMO2P3, CICP18, GEMIN5, EIF4G3, CIR1P2, TMEM202, SYT9, HLA-DQB2, RPL37AP1, ZNF652, CHAC2, BTBD10P1,
IL2RG, ESF1, HLA-G, ISLR2, PLD5, TBCAP1, RPL23AP74, FABP5P7, TCTN1, HNRNPA1P37, GAPDHP38, GNPTAB, CFAP36, GDF11, OR6K2, KCNA4, MEF2B, H2AC19, MTATP6P27, RPS10P27, TOPAZ1, FAS, IKZF3, TNFRSF13C, SMARCE1P3,
LAP3P1, FCF1P5, GPLD1, AK6P2, RPL34P23, MTCO1P6, CD27, RPS2P44, PRDM15, CYP39A1, RNASEH2CP1, UQCRHP4, FBXW7, HIRIP3, ARHGAP9, HNRNPA1P55, CLSPN, MCPH1, RNASE11, CASP1, ZNF737, ZNF587B, TPM3P7, RNF11P2, PCBP2P3,
CFAP61, PPM1K, CTSLP4, RPL12P12, HNRNPA1P74, HNRNPA1P6, SERBP1P4, TTC16, RPL5P9, NDUFAF5, UGT2A2, PRAMENP, BNIP3P41, SLC25A20P1, CYP2A7, TERF1P2, IRF8, H4C14, PHB1P18, RPL7P6, FCRL4, TRBC2, PRAMEF25, CCDC150P1, HNRNPA1P25,
CHRNG, ATP1A4, ABCA6, ZC4H2, MTCO1P11, CCDC112, TPM3P1, MUC22, POLR3GL, SGCD, NPM1P5, BORCS8, NPIPA8, ZFY, TPRX1, TXLNGY, RPS14P8, MAPK10, MECOM, MMD2, HYAL6P, HSPE1P7, RPL5P24, BANK1, HOMER2P2,
RPL10AP1, EEF1A1P25, TMEM78, HLA-DPA1, DUX4L32, HSPE1P13, RPL21P67, IGLV6-57, OR4F28P, OR2AT1P, RELB, RPL23AP33, PSMB8, ZNF121, NUGGC, KRT18P56, IGHV7-81, SPATA31D5P, SEPTIN6, GFRAL, ABCD1P2, FCF1P6, RPS3AP40, CYBB, FKBP11,
RPSAP12, HNRNPA1P32, RNF168, HNRNPA1P44, UIMC1, ST13P5, ST8SIA1, PUS7, ATP6V0A2, TMSB4Y, RPL15P1, PPARGC1B, MAP3K7CL, RABEP1, SMC6, DDI1, SETD7, MTND4P24, WNT10A, STAP1, ANKRD60, NDUFAF4P4, RPS4XP16, FBXL14, EEF1B2P1,
CAPZA3, TCP1P1, TAOK3, GJA6P, CSNK1G2P1, ATG3, LDHAP1, HMGB2, RRP1B, KLHL6, ITGA4, HNRNPKP1, SETP5, KIF6, RPS7P12, CD84, TYRO3P, HNRNPA1P40, H3C2, RPL7P50, P2RY12, DDX10P1, H4C8, HES7, PPIAP15,
RIOK2, ARPC3P5, BCLAF1P1, ADCYAP1, CHI3L2, TLK2P1, UBA2, H3C7, ADRA1A, RPL17P2, IRF5P1, EIF4BP2, H3C12, KIAA1210, KRT8P39, RPS15AP32, HLA-DRB1, NPM1P36, CTR9, DDX10P2, PTMAP3, RPS3P6, SBK1, PIPSL, KYNUP2,
ASNSP6, CRLF2, HNRNPA1P72, COL9A1, ABCB5, MCM8, PTGER4, TCEAL6, PTMA, EIF5AP4, SAMSN1, PBRM1, FAM133DP, CD53, METTL21AP1, ANP32BP3, FTH1P26, HDAC8, PSAT1P3, ARHGEF6, CHIT1, LCP1, PNLIPRP1, NOP58, SASH3,
SLC12A1, WNT9B, NCKAP1L, RPL3P10, RCSD1, NFATC2, LPO, ANP32B, SH2B2, CD38, SNX18P9, BRD7P4, VCPKMT, GLULP6, H4C15, DDRGK1, LSP1, CHD3, TUBB8P6, EIF5B, ZNF107, SEPTIN7P2, IL12RB1, HSPA8P5, GOLGA2P9,
KREMEN2, THAP12P2, BRWD1, BCLAF1P2, ASB14, ZNF326, HMGB1P38, NMNAT3, SPDYE4, RCN1P1, RPL12P32, DRD5P2, TACC1P1, OR5H8, NFKBIZ, ZNF354B, DUX4L34, ANP32AP1, CCDC140, RPL5P3, RPL21P5, LRAT, WNT1, EMBP1, SRP72P2,
NAALADL2, SNRPCP6, RPL7P7, SMARCE1P5, H2BC10, H3C8, OR2L13, H2BC17, MTCO3P22, CLIC4P3, UFL1, RPL5P12, NPM1P46, BAG1, PRB1, MTMR12, CEP63, ARHGAP4, NPM1P34, GALNT14, HLA-K, JAKMIP2, SMIM14, RPL18AP2, TAS2R60,
ATP6V1G1P4, NLRC3, SCAND3, GRAP, ZBTB25, MAB21L2, FAM8A6P, MAP4K1, NFKB2, RPL10AP2, IGHV3-73, MTCO2P22, HNRNPA1P21, DPPA4, GPCPD1, RPS17P2, RRN3P1, ZNF215, APBB1IP, TVP23A, PCDHGC4, MROH7, GPS2, RPL12P35, ZNF658B,
RCC2P3, PSMC1P10, H2AC12, CEP250, CEP350, SETP7, HMGB1P16, RPS27AP2, PCDHGA10, RPL35AP35, FEZF2, IRAG2, REC8, RPL36A-HNRNPH2, PBX2P1, KRT8P34, ALG1L7P, THEMIS, HSP90AA6P, LRRC24, ZNF860, NDUFB4P12, TMEFF1, DNAJC2, CCR7,
FTHL17, RPL12P42, SYT14, SINHCAFP3, MS4A1, KLHL33, CEBPZ, HSPH1, QTRT2, KLF3P1, TMX4, ATP5MFP6, CADPS, KARS1P1, LRRC52, RPL35AP19, HMGB1P11, CHMP7, PPARA, SHLD2P1, OR3A3, COL6A3, CCDC171, RPGR, CCL4L2,
PDS5B, SH2D1A, PCDH8P1, ZNF26, LMOD3, PSME3IP1, HNRNPA1P36, DMRTC2, UCHL1, TMEM130, NCF2, ARHGDIB, RPL7P32, EIF4E2P1, ICOSLG, UBE2HP1, SRR, EIF4BP5, BORCS8-MEF2B, RPL23AP95, PILRA, RPL12P37, RPL26P31, HCLS1, RPL24P4,
UBQLN3, MDN1, TDGP1, ALMS1, MRPS18AP1, RPL35AP, HNRNPA1P22, PROCA1, LEO1, RAPGEF2, SEC63P1, RSRC1, MTERF4, XKR3, PRDX2P3, H2BC3, TLR6, MCOLN2, EIF4A2P4, CCDC88B, OTULIN, IFIH1, P2RY8, SH3TC1, SEC11B,
H4C2, EIF1AY, KRTAP4-16, PCDHGA12, IGLC2, RPL12P26, KLLN, CTAGE12P, NCF1, DCLRE1C, MIMS1, ZNF519, GPR18, CCNJP1, DNMT1, SELL, GABRA3, GXYLT1P6, CORO1A, HMGB1P1, EIF3KP2, MS4A7, RPL6P27, DDX19A, AZU1,
SLC17A9, EIF1P7, HLA-DRB3, HMGB1, POU4F3, HAT1, GTF3AP2, GAPDHP65, NUCLEOLIN, HNRNPLP2, UQCRHL, PRKY, RSL24D1P1, CTSS, MIGA1, POPDC2, EEF1A1P20, RPL7P52, TP63, TCF4, WASHC2FP, NMD3P1, GPR173, METTL14, RPL9P25,
TAF3, NACAP7, ACTL11P, IARS2P1, ASCL4, EEF1A1P19, RPS4Y2, RPL13P12, KLHL14, YWHAEP7, EIF4A2, TMEM232, OR7E35P, HMGN2P4, BDP1P, LRRC37A15P, MSH6, GRAPL, MTND6P32, RPL17P43, CDH11, RPL23AP61, SIAE, METAP1, MUC5B,
GALNT9, NIBAN3, DCAF8L2, NPM1P41, ELOA3BP, TLR7, ITSN2, FGD3, FAM133CP, PGDP1, ZNF587P1, SIGLEC10, MYL6BP1, CCNL2P1, BCAS2P2, WBP2NL, RPL21P1, RBBP8, RASGRP1, RPL17P26
